PBX1
Homo sapiens, miEAA, NPInter mature

microRNAs (38):
- hsa-miR-1178-3p
- hsa-miR-1324
- hsa-miR-134-5p
- hsa-miR-137-3p
- hsa-miR-148b-3p
- hsa-miR-149-3p
- hsa-miR-186-3p
- hsa-miR-196a-3p
- hsa-miR-20a-3p
- hsa-miR-212-5p
- hsa-miR-217-5p
- hsa-miR-2278
- hsa-miR-27b-3p
- hsa-miR-296-3p
- hsa-miR-302a-3p
- hsa-miR-30b-3p
- hsa-miR-3118
- hsa-miR-3171
- hsa-miR-3175
- hsa-miR-3180-3p
- hsa-miR-3184-3p
- hsa-miR-324-3p
- hsa-miR-340-5p
- hsa-miR-423-5p
- hsa-miR-4256
- hsa-miR-4276
- hsa-miR-4644
- hsa-miR-488-3p
- hsa-miR-490-3p
- hsa-miR-512-3p
- hsa-miR-519a-3p
- hsa-miR-519b-3p
- hsa-miR-519c-3p
- hsa-miR-544a
- hsa-miR-555
- hsa-miR-653-5p
- hsa-miR-657
- hsa-miR-877-3p
